BZW1
Homo sapiens, miEAA, miRTarBase mature

microRNAs (147):
- hsa-miR-1206
- hsa-miR-4752
- hsa-miR-6764-5p
- hsa-miR-323a-3p
- hsa-miR-3190-3p
- hsa-miR-1915-3p
- hsa-miR-6513-5p
- hsa-miR-136-5p
- hsa-let-7c-5p
- hsa-miR-195-5p
- hsa-miR-6514-3p
- hsa-miR-19a-5p
- hsa-miR-126-5p
- hsa-miR-6876-5p
- hsa-miR-197-5p
- hsa-miR-383-3p
- hsa-miR-203b-3p
- hsa-miR-3152-5p
- hsa-miR-3122
- hsa-miR-376a-5p
- hsa-miR-6799-5p
- hsa-miR-92a-1-5p
- hsa-miR-548an
- hsa-miR-6504-3p
- hsa-miR-98-5p
- hsa-miR-16-5p
- hsa-miR-3132
- hsa-miR-4786-5p
- hsa-miR-4796-3p
- hsa-miR-4643
- hsa-miR-17-5p
- hsa-miR-6849-3p
- hsa-miR-4756-5p
- hsa-let-7d-5p
- hsa-miR-6853-3p
- hsa-miR-1260b
- hsa-miR-4293
- hsa-miR-4441
- hsa-miR-5197-3p
- hsa-miR-5584-3p
- hsa-miR-1229-5p
- hsa-miR-4778-3p
- hsa-miR-4270
- hsa-miR-526b-3p
- hsa-miR-19b-2-5p
- hsa-miR-15a-5p
- hsa-miR-4436a
- hsa-miR-6894-3p
- hsa-miR-642a-3p
- hsa-miR-4700-3p
- hsa-miR-4739
- hsa-miR-623
- hsa-miR-20a-5p
- hsa-let-7f-5p
- hsa-miR-6838-5p
- hsa-miR-3927-3p
- hsa-miR-204-5p
- hsa-let-7i-5p
- hsa-miR-4500
- hsa-miR-4524a-3p
- hsa-miR-4289
- hsa-miR-522-3p
- hsa-miR-24-3p
- hsa-miR-556-3p
- hsa-miR-376c-3p
- hsa-miR-8065
- hsa-miR-7977
- hsa-miR-20b-5p
- hsa-miR-25-3p
- hsa-miR-6833-5p
- hsa-miR-4493
- hsa-miR-661
- hsa-miR-660-5p
- hsa-miR-3622b-5p
- hsa-miR-142-5p
- hsa-miR-3116
- hsa-miR-424-5p
- hsa-miR-5590-3p
- hsa-miR-519d-3p
- hsa-miR-548u
- hsa-miR-4533
- hsa-miR-224-3p
- hsa-miR-548ah-5p
- hsa-miR-451b
- hsa-miR-4284
- hsa-miR-5591-3p
- hsa-miR-5000-3p
- hsa-miR-4458
- hsa-miR-4253
- hsa-miR-6832-3p
- hsa-miR-211-5p
- hsa-miR-101-3p
- hsa-miR-887-5p
- hsa-miR-2052
- hsa-miR-4511
- hsa-miR-1321
- hsa-let-7b-5p
- hsa-miR-6875-3p
- hsa-miR-4650-3p
- hsa-miR-4777-5p
- hsa-miR-4755-5p
- hsa-miR-5006-3p
- hsa-miR-4476
- hsa-let-7g-5p
- hsa-miR-4694-3p
- hsa-miR-4433a-3p
- hsa-miR-4524a-5p
- hsa-miR-93-5p
- hsa-miR-3662
- hsa-miR-548b-3p
- hsa-miR-6862-5p
- hsa-miR-15b-5p
- hsa-miR-3609
- hsa-miR-34c-3p
- hsa-miR-4524b-5p
- hsa-miR-642b-3p
- hsa-miR-1197
- hsa-miR-6740-3p
- hsa-miR-497-5p
- hsa-miR-4774-3p
- hsa-miR-106a-5p
- hsa-miR-3945
- hsa-miR-3142
- hsa-miR-3978
- hsa-miR-450a-1-3p
- hsa-miR-6831-5p
- hsa-miR-646
- hsa-let-7a-5p
- hsa-miR-3913-5p
- hsa-miR-106b-5p
- hsa-miR-3147
- hsa-miR-3202
- hsa-miR-7113-5p
- hsa-miR-3646
- hsa-let-7e-5p
- hsa-miR-7161-5p
- hsa-miR-548as-3p
- hsa-miR-582-5p
- hsa-miR-936
- hsa-miR-4662a-3p
- hsa-miR-3714
- hsa-miR-144-3p
- hsa-miR-19b-1-5p
- hsa-miR-503-5p
- hsa-miR-1245b-5p
- hsa-miR-875-3p
- hsa-miR-6754-5p
